GO term: somite specification
Species: Danio rerio
Database: Gene Ontology annotations
Description: The process in which individual somites establish identity during embryogenesis.
Identifier: GO:0001757
Parent terms: is a segment specification; is a embryonic pattern specification; part of somitogenesis
Aspect: biological process
Evidence codes: IEP expression pattern; IGI genetic interaction; IMP mutant phenotype

Genes annotated directly (9):
- chuk (component of inhibitor of nuclear factor kappa B kinase complex): acts upstream of or within, IMP PMID:16051172
- dlc (deltaC): acts upstream of or within, IGI with ZFIN:ZDB-GENO-120725-3 PMID:22723933
- fn1a (fibronectin 1a): acts upstream of or within, IGI with ZFIN:ZDB-GENO-980202-1326, ZFIN:ZDB-MRPHLNO-061220-1 PMID:17008449
- her7 (hairy and enhancer of split related-7): acts upstream of or within, IMP PMID:22723933
- myhz1.1 (myosin, heavy polypeptide 1.1, skeletal muscle): acts upstream of or within, IEP PMID:11002340
- prrc1 (proline-rich coiled-coil 1): acts upstream of or within, IMP PMID:18342848
- ptprub (protein tyrosine phosphatase receptor type Ub): acts upstream of or within, IMP PMID:15226256
- ripply1 (ripply transcriptional repressor 1): acts upstream of or within, IMP PMID:16326386
- tbxta (T-box transcription factor Ta): acts upstream of or within, IMP PMID:32345657
